FZD5 (Homo sapiens): relations recorded in MSigDB transcription factor motif sets

FZD5 has its expression controlled by GTF3A; KAT2B; MAZ; MYOD1; SP1; TCF3.